Disease: Ridged nails
Species: Homo sapiens
Database: DisGeNET, all sources
UMLS: C0423820
Class: Finding

Score 0.1 to 0.3 (22):
- ATP2A2 (ATPase sarcoplasmic/endoplasmic reticulum Ca2+ transporting 2)
- CTSK (cathepsin K)
- DKC1 (dyskerin pseudouridine synthase 1)
- EFNB1 (ephrin B1)
- ERCC2 (ERCC excision repair 2, TFIIH core complex helicase subunit)
- ERCC3 (ERCC excision repair 3, TFIIH core complex helicase subunit)
- GTF2E2 (general transcription factor IIE subunit 2)
- KRT5 (keratin 5)
- KRT14 (keratin 14)
- LMX1B (LIM homeobox transcription factor 1 beta)
- MSX1 (msh homeobox 1)
- TERC (telomerase RNA component)
- TERT (telomerase reverse transcriptase)
- RNF113A (ring finger protein 113A)
- FOXN1 (forkhead box N1)
- IKBKG (inhibitor of nuclear factor kappa B kinase regulatory subunit gamma)
- TINF2 (TERF1 interacting nuclear factor 2)
- FERMT1 (FERM domain containing kindlin 1)
- SLC39A4 (solute carrier family 39 member 4)
- WNT10A (Wnt family member 10A)
- MPLKIP (M-phase specific PLK1 interacting protein)
- GTF2H5 (general transcription factor IIH subunit 5)
